Factor: dve-1 (Homeobox protein dve-1)
Species: Caenorhabditis elegans
Database: ChIP-Atlas target genes
Method: ChIP-seq peaks within 1 kb of the transcription start site, averaged over public experiments; at most 1,000 genes are listed

Genes ranked by mean peak score (1000):
aex-5, klp-6, tasp-1, rnf-113, K01G5.10, ints-8, Y87G2A.18, Y87G2A.1, rpl-15, K11H12.8, K11H12.1, his-68, his-67, alg-5, serp-1.1, rpl-35, mog-4, iff-2, F54C9.14, tim-1, Y75B8A.23, rpl-18A, cyc-2.1, Y17G9B.5, pqn-51,
K11D12.14, ZK1248.17, H41C03.3, rpl-3, Y80D4G.2, B0284.3, cmtr-1, Y40C7B.4, nduf-2.2, dlc-1, pole-3, C26H9A.3, hsp-3, C15H9.5, F13C5.2, tag-340, nhl-2, puf-9, atat-2, his-37, C50F4.6, rpl-12, lin-54, K08F11.1, swsn-7,
ubc-6, aka-1, crt-1, eef-1A.2, F40E3.3, tba-1, cox-5B, K07C5.3, K07C5.13, cdc-48.1, C06A1.6, Y59A8B.24, set-16, drr-2, bet-2, hda-1, drap-1, clec-9, cbp-1, eat-16, nlp-4, eel-1, F59C6.18, Y57G11C.8, cox-5A,
rps-19, hsr-9, hat-1, M03C11.3, snr-4, rps-3A, ifet-1, cgh-1, C07H6.9, sap-140, Y18D10A.4, spc-1, pcp-1, rpa-2, pqn-87, Y62E10A.3, epg-7, F46H5.2, fbxa-75, ins-13, dpy-23, his-65, his-57, his-47, his-66,
his-58, let-70, klc-1, atg-7, cyp-31A2, vps-39, pcyt-2.1, rpl-10a, Y71F9AL.9, C40H1.7, tba-2, C47B2.2, tag-30, let-92, ech-2, trap-2, ile-2, eri-7, eri-6, pkhm-2, ftt-2, spcs-3, K12H4.5, K12H4.3, fbxa-83,
sucl-1, pqn-39, ZK792.12, sms-2, arr-1, egas-1, his-60, his-59, spk-1, rheb-1, B0464.9, srh-282, sma-10, F16G10.6, srh-70, ceh-99, his-62, his-61, eat-6, rps-28, Y41D4B.4, frm-5.2, nfki-1, sym-4, T24B8.3,
atf-6, Y38C1AA.1, C09G9.1, aqp-9, sec-61.G, F32D8.7, F32D8.13, wip-1, larp-1, glit-1, dnj-14, lin-59, atp-3, F27C1.2, cdk-7, rps-24, T07A9.14, wshc-2, spat-3, aagr-3, snrp-40.1, col-181, F08G12.3, trf-2, T08G5.3,
exos-3, his-4, his-3, C44C10.11, atx-2, ecps-1, crh-1, egg-5, K05F1.6, ska-3, rps-12, vps-32.1, icd-1, C56C10.7, K12H4.6, F02E9.5, maph-1.1, lin-66, nlt-1, ZK892.3, xbp-1, sre-47, kin-29, cebp-1, pde-6,
usp-4, Y97E10AR.1, selt-1.1, F40B5.2, uggt-1, W06F12.3, tos-1, mekk-3, Y54G2A.45, epn-1, T09B4.3, ampd-1, rab-14, nipi-3, mans-3, rab-5, nmat-2, met-1, C43E11.12, imp-2, enpl-1, C06B8.7, sup-37, ZC506.1, his-6,
his-5, rab-7, mex-1, W03C9.5, hlh-11, nkat-3, mocs-1, tbb-1, rib-2, Y95B8A.6, T22C1.11, smg-8, bmy-1, F09E5.11, Y51B9A.5, W09C5.12, ccar-1, F17E5.2, mdt-26, plrg-1, casc-3, ift-43, fut-3, mtm-3, unc-85,
lin-9, acs-13, set-21, rpl-7A, B0511.11, tub-2, Y71G12A.5, abhd-3.2, rga-8, Y39B6A.43, nra-3, din-1, Y39B6A.5, C14A11.9, Y39E4B.6, vha-12, rocf-1, pqn-71, Y34B4A.2, trap-3, sec-61.B, C53C11.4, R13A5.7, his-48, fahd-1,
ZK688.5, K04B12.2, tbb-2, sptf-2, R04B5.5, mcrs-1, atp-1, otub-2, rpl-11.2, hsp-60, Y22D7AL.10, F13H8.2, Y46G5A.36, Y25C1A.8, cnnm-2, R04E5.9, ucr-2.1, nmat-1, tag-115, nhr-119, ipla-3, pqn-42, gda-1, cnk-1, clec-126,
mif-4, ipla-6, zip-2, his-50, his-49, his-28, his-27, K06C4.1, F07B7.8, ppm-2, unc-112, seip-1, sre-23, grl-3, twf-2, vig-1, eelo-2, ZK1053.2, syd-2, supr-1, dnj-28, K12H6.12, phip-1, cids-2, cec-1,
rfc-4, eef-1A.1, F18A11.2, sec-15, C28G1.2, lec-4, attf-2, F09G2.2, mrp-3, lin-23, gpb-1, F44E5.17, gsa-1, T13C5.6, C14F11.7, W01C8.5, F31E8.4, C52B11.5, lst-4, C18B12.4, pck-2, kola-4, crml-1, fbxl-1, peb-1,
epg-9, wdr-23, haf-9, ugtp-1, sma-2, unc-14, slrp-1, B0361.11, lin-46, R186.8, R186.3, Y73B6BL.31, mrps-28, trm-2A, adh-5, gsy-1, F54F2.6, rpl-7, rab-11.1, his-9, his-26, his-25, his-14, his-13, his-10,
rga-1, aars-1, miz-1, etr-1, vps-60, F41E6.15, dsh-1, crn-4, pdi-6, srh-269, cpl-1, dyn-1, F28C10.3, nspg-9, W09D6.5, ntl-2.1, rps-20, ekl-4, C53H9.4, myrf-1, T25E12.14, C18B2.4, npp-14, cel-1, egl-4,
unc-116, malt-1, hlh-30, ceh-38, Y105C5A.1272, Y105C5A.1268, smp-2, his-54, his-53, his-52, his-51, his-22, his-21, his-20, his-19, ztf-7, F36A2.7, vrp-1, Y54G2A.28, C37C3.9, C37C3.2, C37C3.18, F53C11.5, pkc-3, nhr-35,
sec-6, W01D2.3, aat-6, F17A9.4, let-526, frm-10, egl-30, C42D4.13, srlf-7, fbxb-58, nra-2, lin-53, K10C3.4, wts-1, T20F10.2, T02E1.2, tag-325, R12C12.9, sec-61.A, rps-18, wwp-1, icd-2, cct-8, Y55F3AR.2, cept-2,
pals-13, dve-1, hsp-12.3, F38E11.9, nhr-50, W03D8.2, T27A8.7, ttr-41, Y66D12A.24, imb-3, cct-7, T10B5.4, F54H12.10, myrf-2, sph-1, jtr-1, Y77E11A.7, K04C2.3, col-42, ceh-60, nhr-68, H12C20.7, rme-1, zfp-3, H05C05.1,
F44E7.4, fah-1, F48C1.3, ife-3, B0348.10, snpc-3.4, Y57G11C.5, pfd-1, F01G4.6, nhr-256, cye-1, nhr-178, F41C3.7, nfm-1, mpk-2, anmt-2, tra-3, dld-1, his-18, his-17, frpr-13, T28B8.1, Y105E8A.14, gpa-7, B0272.3,
F11E6.8, ndk-1, cert-1, prp-19, emb-1, K10D2.5, Y119D3B.21, sco-1, C01F1.6, rml-4, nucb-1, akt-2, E01G4.3, C03B1.13, K11D2.4, bbln-1, ttc-4, cdc-14, C17G10.13, C17G10.1, twk-5, gtnt-43, F38B7.3, F38B7.17, tram-1,
C24F3.2, cox-6B, nduc-2, Y71H2AM.20, vha-1, sqv-3, cfim-2, B0410.3, F20D12.12, nhr-49, unc-16, ZK1098.12, C25F9.5, C28A5.6, fbp-1, sem-5, czw-1, mai-2, B0546.4, atfs-1, K08D8.6, spp-14, ltah-1.2, cey-1, metl-1,
Y51F10.7, F18H3.1, rps-15, F36A2.9, ttll-9, vha-8, C17H12.2, F55H12.3, rsp-2, rsp-1, rbr-2, bra-1, gst-27, gst-26, ZK1055.7, K02D10.8, aex-4, erd-2.1, istr-1, C07D8.6, ZK1290.5, elo-1, C18A11.1, mrps-21, jmjd-1.2,
F29B9.11, bcmo-2, F53C3.1, mdt-19, apb-1, rfs-1, fnta-1, cogc-8, dod-6, kin-19, T19A6.1, fau-1, rpl-39, C26F1.3, vps-25, sur-5, mrp-2, acs-1, cyp-33C7, cyp-33C6, tif-1A, kgb-1, T07A9.12, R31.2, top-2,
npp-3, C02B8.6, eef-1B.1, dyci-1, aco-2, C17F4.7, C29F3.7, F35B12.10, pha-4, ets-5, klp-13, clip-1, ept-1, atf-4, T04C10.11, cts-1, fust-1, spig-18, gpa-1, clec-150, madd-3, eef-1G, ctf-4, F39D8.3, ugt-26,
rgs-6, hsp-25, pigm-1, B0491.6, C01A2.6, gei-4, pcp-3, cpr-4, F55A11.6, ufd-2, mrp-5, apm-1, F55A12.5, F39C12.1, ugt-50, elt-2, F35C11.4, F35C11.2, sdha-1, C04A11.5, clc-1, gpap-1, scpr-1, hrg-1, rps-27A,
par-5, M117.3, set-26, tsr-2, rps-10, tmem-39, eif-2Bgamma, C33G3.4, gmps-1, cap-2, W03G11.3, vdac-1, R05G6.5, allo-1, taf-12, lnkn-1, famh-136, slc-25A42, hrpk-1, cfim-1, ccch-1, Y26D4A.21, C17H1.2, tatn-1, C47E12.13,
pab-2, aak-2, dpy-27, F59B1.8, lsm-6, dgat-2, eef-2, clsp-1, C50F4.1, mig-38, F40F11.3, npp-18, K08D8.1, kvs-2, txbp-3, vtip-1, rilp-1, ubql-1, pdi-3, dhhc-10, eor-2, M02F4.2, paa-1, F48E8.8, unc-43,
ins-39, C03H12.1, kel-3, stc-1, K01A12.3, F54C9.3, pho-9, bud-31, ugt-62, Y56A3A.33, T26A8.4, pdtf-1, R193.6, R193.2, ntl-11, F08G2.8, mec-6, T28F2.1, F46G10.1, dct-18, tufm-1, T04F8.7, H05L14.3, K07C11.8, slc-25A37,
C24H10.2, ZK899.1, C09E7.7, hsp-1, clec-196, dhs-13, abhd-5.2, T13B5.9, B0507.3, lis-1, T03F6.10, F53A2.9, bag-1, vav-1, H05C05.2, lron-10, hpr-9, chst-1, Y45G5AM.9, C41C4.9, tpi-1, Y52B11A.19, bet-1, pdhk-2, mrpl-15,
R12E2.11, nspg-14, spe-15, cash-1, his-24, agt-2, lmbr-1, F09E5.3, ZK550.6, F26D10.13, rab-18, par-2, kbp-4, Y48G10A.2, C33A11.2, zip-9, F17C11.26, vab-10, B0205.9, sma-9, D1054.18, tmed-10, H28G03.2, sqd-1, dnj-13,
F54D5.9, gmeb-1, K09C4.4, nurf-1, Y43F8C.3, dpy-22, scpl-3, cyp-13A2, F02C12.1, ugt-54, nhr-8, mrps-24, emc-6, T25B9.11, daf-14, aagr-2, rsd-3, nrde-2, atad-3, sel-10, fzr-1, spe-46, hgo-1, aakg-5, wapl-1,
htz-1, ckb-3, cdap-2, prel-3, pkc-2, jun-1, C16D2.1, jhdm-1, chil-24, C35E7.9, mau-2, C06H5.6, nstp-6, F57B1.6, sre-13, spd-5, npp-6, gcy-33, cpr-9, acl-6, F08F3.8, cdk-5, T22B7.7, K05B2.2, sav-1,
elo-6, rps-23, dpm-3, C04G6.11, zip-1, usp-48, F30A10.9, ahcy-1, fbxa-77, fbxa-76, tre-1, irg-4, dad-1, acl-4, hmg-1.2, lec-12, nhr-47, dnj-19, pqn-21, dhhc-4, ZK757.1, Y62F5A.12, mrck-1, atp-2, C34E10.12,
C34E10.10, T28C6.8, rpl-41.2, rpl-41.1, gnrr-1, K02D10.3, K02D10.1, mgrn-1, Y71H2AM.3, F31D4.5, hsp-16.21, hsp-16.20, Y111B2A.12, F44E7.5, col-85, C50B8.4, F43G6.8, arrd-19, F35F10.1, cpr-6, ndua-5, C17F4.12, K09D9.1, gtap-2, ZK632.4,
cwf-19L2, F58H1.6, nhr-57, Y8A9A.2, C23H3.9, atg-18, H35N09.2, H35N09.1, F09E5.8, atgp-2, tre-2, cav-2, micu-3, gldi-2, ftn-2, F08G2.5, panl-3, arl-5, Y44A6D.3, C14A4.13, ZK1321.4, C06G1.1, R10E11.5, ubc-9, F29B9.5,
srp-7, algn-5, mbk-1, ztf-9, tig-3, sfxn-1.5, acs-4, acdh-9, F28A10.13, str-7, cth-1, ser-2, rps-16, mut-15, fib-1, cpt-2, Y71F9B.9, C08F8.9, asd-2, ppm-1.A, ZK856.5, F22D3.4, tbb-6, efl-3, prx-1,
C23H4.6, srz-42, lec-6, H12I19.115, immt-1, aco-1, sysm-1, W05H12.4, C01A2.1, nhr-58, cul-5, M01E5.3, asb-2, gpa-17, unc-37, mrpl-12, Y39A1A.22, Y39A1A.21, Y39A1A.20, Y51A2D.13, W02D3.4, W02D3.13, stdh-4, spp-18, rbc-2,
ndua-8, Y54F10AM.15, rps-4, Y43B11AR.3, endu-2, nhr-76, vgln-1, C08H9.16, lfe-2, let-805, F09F7.6, zak-1, pgp-8, C03A7.13, F23D12.11, F17C11.4, ttr-47, mbk-2, T04C12.8, K02A6.3, F29B9.7, sri-39, F33H12.7, gob-1, sahd-1,
mig-5, cct-1, pccb-1, spe-48, spgt-1, F28H6.7, lgg-2, lam-1, cpi-2, chc-1, W03F8.4, R01B10.3, hyl-2, fbxa-74, gst-20, F27D4.4, Y41E3.13, his-64, his-63, snx-17, nhr-142, ngat-1, wrt-5, pcn-1, trpp-9
